# regulation of protein binding

Organism: Xenopus laevis
Source: Gene Ontology annotations
Aspect: biological process
Evidence codes: IDA direct assay

Any process that modulates the frequency, rate or extent of protein binding.

Genes annotated directly (1):
- mad2l2.S (mitotic arrest deficient 2 like 2 S homeolog): acts upstream of or within, IDA PMID:11459825

Further genes annotated to more specific terms (2):
- gtf2f1.L (general transcription factor IIF subunit 1 L homeolog)
- fkbp1a.L (FKBP prolyl isomerase 1A L homeolog)

Identifier: GO:0043393
Parent terms: is a regulation of binding
Child terms with annotated genes: negative regulation of protein binding (1); positive regulation of protein binding (1)
